positive regulation of activin receptor signaling pathway
Drosophila melanogaster, Gene Ontology annotations

Any process that activates or increases the frequency, rate or extent of the activity of any activin receptor signaling pathway.

Identifier: GO:0032927
Synonyms: positive regulation of activin receptor signalling pathway; up regulation of activin receptor signaling pathway; up-regulation of activin receptor signaling pathway; upregulation of activin receptor signaling pathway
Parent terms: is a regulation of activin receptor signaling pathway; is a positive regulation of transmembrane receptor protein serine/threonine kinase signaling pathway
Regulates: positively regulates activin receptor signaling pathway
Aspect: biological process
Evidence codes: IDA direct assay; IEA electronic annotation; IGI genetic interaction; IMP mutant phenotype

Genes annotated directly (4):
- Fs (Follistatin): involved in, IGI with daw PMID:18077144
- Snoo (Sno oncogene): involved in, IMP PMID:16951053
- tld (tolloid): involved in, IDA PMID:17119021; IEA
- tok (tolkin): involved in, IDA PMID:17119021; IEA
